microRNA set: HEATR5B
Species: Homo sapiens
Database: miEAA, NPInter mature

microRNAs (14):
- hsa-miR-636
- hsa-miR-660-5p
- hsa-miR-200b-3p
- hsa-miR-3163
- hsa-miR-1206
- hsa-miR-144-3p
- hsa-miR-1305
- hsa-miR-1290
- hsa-miR-335-3p
- hsa-miR-433-3p
- hsa-miR-548c-3p
- hsa-miR-425-3p
- hsa-miR-148b-3p
- hsa-miR-4256
